Organism: Rattus norvegicus
Source: Gene Ontology annotations
Aspect: biological process
Evidence codes: IEA electronic annotation; ISO sequence orthology; ISS sequence or structural similarity

Genes annotated directly (2):
- Cga (glycoprotein hormones, alpha polypeptide): acts upstream of or within, ISO
- Tbx3 (T-box transcription factor 3): involved in, ISS; IEA; ISO

GO term: follicle-stimulating hormone secretion
The regulated release of follicle-stimulating hormone, a gonadotropic glycoprotein hormone secreted by the anterior pituitary.
Identifier: GO:0046884
Synonyms: follicle stimulating hormone secretion; follitropin secretion; FSH secretion
Parent terms: is a gonadotropin secretion
